# negative regulation of apoptotic process involved in metanephric nephron tubule development (GO:1900218)

Organism: Homo sapiens
Source: miEAA, GO Annotations indirect mature

microRNAs (38):
hsa-miR-100-3p, hsa-miR-1180-5p, hsa-miR-1207-5p, hsa-miR-1237-5p, hsa-miR-1252-5p, hsa-miR-1321, hsa-miR-146b-5p, hsa-miR-199a-5p, hsa-miR-199b-5p, hsa-miR-2277-5p, hsa-miR-3148, hsa-miR-3184-5p, hsa-miR-3200-5p, hsa-miR-345-5p, hsa-miR-423-5p, hsa-miR-4270, hsa-miR-4441, hsa-miR-4488, hsa-miR-4649-5p, hsa-miR-4688, hsa-miR-4697-5p, hsa-miR-4739, hsa-miR-4756-5p, hsa-miR-4763-3p, hsa-miR-486-3p,
hsa-miR-5090, hsa-miR-570-3p, hsa-miR-6721-5p, hsa-miR-6729-5p, hsa-miR-6743-5p, hsa-miR-6754-5p, hsa-miR-6775-5p, hsa-miR-6805-5p, hsa-miR-7106-5p, hsa-miR-7114-3p, hsa-miR-744-5p, hsa-miR-766-5p, hsa-miR-8068
